# GJB6

Organism: Homo sapiens
Source: Harmonizome dataset Pathway Commons Protein-Protein Interactions
Set type: interacting protein
Association: protein-protein associations from low-throughput or high-throughput protein-protein interaction data
Measurement: association by data aggregation

gap junction protein, beta 6, 30kDa. Gap junctions allow the transport of ions and metabolites between the cytoplasm of adjacent cells. They are formed by two hemichannels, made up of six connexin proteins assembled in groups. Each connexin protein has four transmembrane segments, two extracellular loops, a cytoplasmic loop formed between the two inner transmembrane segments, and the N- and C-terminus both being in the cytoplasm. The specificity of the gap junction is determined by which connexin proteins comprise the hemichannel. In the past, connexin protein names were based on their molecular weight, however the new nomenclature uses sequential numbers based on which form (alpha or beta) of the gap junction is present. This gene encodes one of the connexin proteins. Mutations in this gene have been found in some forms of deafness and in some families with hidrotic ectodermal dysplasia. [provided by RefSeq, Jul 2008] (NCBI Entrez Gene Database, 10804)

Genes (2):
CNST GJB2

Link: http://www.ncbi.nlm.nih.gov/gene/10804
